# OTX2 (orthodenticle homeobox 2) (part 6 of 7)

Organism: Homo sapiens
Source: UniBind robust binding sites
Method: ChIP-seq peaks with a well-placed motif match, within 1000 bases of a transcription start site; from most of the collection's experiments

Genes with a site, most supported first, continued:
DLG1-AS1, BDH1, ATP5ME, MYL5, MSX1, LOC389199, AC104825.1, RAB28, FBXL5, ENSG00000286888, AC104656.1, RPL31P25, AC093607.1, DHX15, ATP5MGP3, TBC1D19, RPL9, NSUN7, LIMCH1, ENSG00000244422, ENSG00000272969, PAICS, IGFBP7-AS1, ENSG00000229717, SDAD1,
RNU6-1000P, SEPTIN11, ENSG00000289586, ENSG00000248926, LINC00575, SCD5, LIN54, KLHL8, SCPPPQ1, CCSER1, ENSG00000279013, UNC5C, ENSG00000271474, AC108515.1, ADH5, LOC100507053, ADH1B, ENSG00000279098, DDIT4L-AS1, EMCN, TACR3, SGMS2, CYP2U1-AS1, LEF1-AS1, COL25A1,
COL25A1-DT, ENSG00000288685, ENSG00000228814, LOC102723896, ARSJ, TTC39CP1, ENSG00000251526, LOC105377411, GAPDHP56, PABPC4L, RNU6-1214P, ENSG00000201533, ENSG00000286320, SMARCA5, ENSG00000245112, NR3C2, AC105343.1, AC093599.1, MTND2P33, MTCO1P9, ENSG00000251244, AC096736.3, AC096736.2, LINC02272, RAPGEF2,
AC021134.2, MARCHF1, ENSG00000248645, TRIM60, LOC100420386, AC080188.1, FBXO8, AC116616.1, ENSG00000249284, ENSG00000251504, AC020551.1, TENM3, CENPU, ENSG00000287486, LSINCT5, AC025187.1, ADAMTS16, ENSG00000278874, ENSG00000249226, AC022447.6, RNU6-760P, GOLPH3, MTMR12, ENSG00000215158, RN7SL37P,
PRELID3BP5, HMGCS1, ITGA2, MIR449C, PLPP1, AC008937.3, ENSG00000233847, RNF180, MAST4, ENSG00000249352, CCNB1, AC010273.2, KGD4, OCLN, RNU6-724P, PTCD2, MRPS27, ANKRA2, UTP15, ENSG00000288883, ENSG00000249014, ENSG00000251107, F2RL2, F2R, ENSG00000225407,
OTP, JMY, ENSG00000213755, ATG10, VCAN-AS1, ENSG00000251066, RASA1, CCNH, ENSG00000285190, MBLAC2, LUCAT1, ARRDC3-AS1, CCT7P2, NR2F1, ARSK, GLRX, PCSK1, LOC105379104, MACIR, PJA2, CAMK4, ENSG00000286839, FEM1C, CDO1, TUBAP15,
PRELID3BP8, AC025465.3, LOC105379158, ENSG00000250721, HNRNPKP1, MIR4633, GDF9, UQCRQ, ZCCHC10, SAR1B, ENSG00000248351, BRD8, KIF20A, KDM3B, LRRTM2, RNU6-572P, PSD2-AS1, ENSG00000283155, PCDHA6, AC005609.5, PCDHB3, GNPDA1, LARS1, GPR151, STK32A,
ENSG00000250343, ENSG00000248647, AC012613.2, RPS14, SYNPO, IRGM, GM2A, GLRA1, LINC01933, AC026688.2, TIMD4, HAVCR2, MED7, RNU2-48P, AC025437.3, AC136424.2, PWWP2A, ZBED8, MIR3142HG, GABRG2, KCNIP1-AS1, LOC105377727, LINC01944, SFXN1, RN7SKP148,
THOC3, RNF44, GRK6, FAM193B, ENSG00000272459, TMED9, COL23A1, ZNF354B, ENSG00000274716, ENSG00000285865, ENSG00000289842, ENSG00000280423, LINC02521, LINC01600, NQO2, NQO2-AS1, PRP4K, AL138831.1, AL359643.2, AL136307.1, AL139095.5, RIOK1, CAGE1, SNRNP48, C6orf52,
TMEM14C, SMIM13, AL445430.2, LOC124900221, ENSG00000215124, PHACTR1, RBM24, ENSG00000287559, NUP153, RNA5SP204, KDM1B, E2F3-IT1, ENSG00000289368, RIPOR2, AL133268.4, H2BC6, ENSG00000283064, H2AC8, LOC101928743, HCG11, LOC105374988, ZNF322, ENSG00000290032, LINC01012, ZNF603P,
ZKSCAN3, SCAND3-AS1, OR2U1P, ENSG00000236405, AL662873.1, DHX16, ENSG00000237923, ENSG00000237775, TCF19, MICA, SNORA38, ENSG00000291302, MIR4646, ENSG00000289637, ATF6B, FKBPL, AL662884.1, GPSM3, AL645941.1, VPS52, RPS18, B3GALT4, PHF1, CUTA, ZBTB9,
ENSG00000274259, SMIM29, SMIM29-AS1, PACSIN1, BLTP3A, SCUBE3, ARMC12, ENSG00000232909, SRPK1, MAPK14, MTCH1, RN7SL273P, CMTR1, ENSG00000229559, DAAM2-AS1, BYSL, RRP36, YIPF3, POLR1C, MRPS18A, TMEM63B, MRPL14, SLC35B2, TNFRSF21, MCM3,
EFHC1, ENSG00000220377, COL21A1, PTP4A1, AL135905.1, LOC128125822, AL096709.1, ENSG00000251360, KHDC1, FILIP1, RNU6-1016P, MEI4, IRAK1BP1, AL356776.2, RNU6-130P, AL034347.1, ENSG00000218698, RNGTT, ENSG00000289931, RN7SL336P, ENSG00000260271, ENSG00000287683, MANEA, MANEA-DT, MIR2113,
LIN28B-AS1, ENSG00000290011, AFG1L, AL359711.2, MICAL1, SNORA40C, AL080317.1, Z99289.3, ENSG00000288916, LINC02541, NT5DC1, LOC124901385, ENSG00000234117, KPNA5, GOPC, MCM9, AL137009.1, RNU6-1286P, TRDN-AS1, TRDN, LAMA2, AL583803.1, LINC01013, SNORD101, TBPL1,
LOC128092253, LOC124901407, PDE7B, ENSG00000216519, ENSG00000220412, SMIM28, LINC01625, AL023806.4, PPIL4, AKAP12, RMND1, ENSG00000217372, ENSG00000218757, U8, LPAL2, AGPAT4, AL590286.2, ENSG00000291286, LINC02487, ENSG00000289838, WDR27, TBP, LINC03014, LINC03015, SUN1,
CYP2W1, AC073957.2, GRIFIN, AC072054.1, MIOS, ENSG00000272894, UMAD1, ENSG00000283549, ENSG00000235431, ETV1, RPL36AP29, GIRGL, IL6, IL6-AS1, NUP42, CCDC126, ENSG00000286507, AC004080.2, HIBADH, AC005013.1, PLEKHA8, AC007285.2, LINC01176, ENSG00000250424, LSM5,
RP9, BMPER, NCAPD2P1, YAE1-DT, YAE1, RALA, AC004837.4, LINC01448, MRPS24, DBNL, TMED4, AC004938.2, HMGN1P19, LANCL2, MRPS17, CCT6A, SUMF2, ENSG00000227910, ENSG00000287588, ENSG00000291153, PMS2P4, CLDN3, GTF2I, HIP1, SSC4D,
POMZP3, GSAP, CYP51A1, CYP51A1-AS1, ANKIB1, KRIT1, ENSG00000285953, ENSG00000289027, GNG11, ENSG00000231170, SLC25A13, ENSG00000274709, ASNS, ATP5MF, ATP5MF-PTCD1, EPHB4, SRRT, ENSG00000235926, CLDN15, ENSG00000232445, AC005072.1, POLR2J3-UPK3BL2, POLR2J3, POLR2J2, POLR2J2-UPK3BL1,
PUS7, ENSG00000243193, ST7-OT4, ENSG00000277583, CFTR, LSM8, KCND2, AC006364.1, RN7SKP277, PTPRZ1, ASB15-AS1, SPAM1, HILPDA, HILPDA-AS1, ENSG00000273184, CALU, NRF1, LOC105375501, LOC101928782, MTPN, AC078842.1, CUL1, ZNF746, AC093458.1, ENSG00000279536,
ACTR3C, LRRC61, KCNH2, FASTK, CRYGN, RHEB, RNU4-31P, DYNC2I1, AC136777.1, GS1-24F4.2, XKR5, CLDN23, PPP1R3B, ENSG00000248538, LOC100420053, LOC105379242, LOC729732, ENSG00000284613, SGCZ, TUSC3, REEP4, LGI3, SLC39A14, LOXL2-AS1, ENSG00000254002,
ENSG00000287185, TRIM35, PTK2B, LOC100130612, EXTL3, INTS9, LOC101929470, LEPROTL1, PPIAP84, ENSG00000229211, POFUT3, ENSG00000287152, UNC5D, AC124067.2, RAB11FIP1, BAG4, LSM1, IDO1, AP3M2, DKK4, VDAC3, UBE2V2, LINC02947, ENSG00000254268, AC064807.3,
ALKAL1, RPS20, ENSG00000253603, BPNT2, FAM110B, YTHDF3, LOC105375875, LINC01414, PDE7A, CRH, ENSG00000245910, CPA6, SLCO5A1, SLCO5A1-AS1, ENSG00000247570, RNU1-101P, ENSG00000288966, ENSG00000254213, RDH10-AS1, HNF4G, ZC2HC1A, ENSG00000286675, PAG1, FABP9, ZFAND1,
LRRCC1, ENSG00000260493, AC011773.1, CA13, ENSG00000258256, RIPK2, TMEM64, IRF5P1, VIRMA, ESRP1, DPY19L4, ENSG00000270861, MATN2, OSR2, AC016877.3, PABPC1, SUMO2P19, ENSG00000253633, KLF10, MTCO2P4, ENSG00000255105, TAF2, AP005717.2, COL14A1, AC068413.1,
ENSG00000250727, WASHC5, ENSG00000278324, MIR1207, AC100822.1, NDRG1, EEF1D, TIGD5, ZNF623, PLEC, VPS28, AF186192.1, VLDLR-AS1, ENSG00000291284, SLC1A1, RCL1, SNAPC3, SNORA30B, ENSG00000235108, ENSG00000274055, IZUMO3, AL353811.1, ENSG00000254396, KCTD10P1, NDUFB6,
DNAJA1, LOC730098, AL162231.2, ENSG00000261215, SYF2P2, ENSG00000287287, SPAG8, ENSG00000290538, RNU4-53P, FAM240B, PABIR1, AL162412.1, LINC01504, GCNT1, PCA3, FRMD3, KIF27, MIR3153, SNORA84, MIR3651, OGN, FAM120A, ENSG00000158169, AL133477.3, XPA,
NANS, ENSG00000270412, ALG2, SEC61B, ENSG00000277828, RN7SL75P, MSANTD3, OR13C1P, NIPSNAP3A, TMEM38B, MIR8081, ABITRAM, PTPN3, SUSD1, ENSG00000225513, FKBP15, SLC31A1, ZNF618, PAPPA, CNTRL, DAB2IP, MIR7150, AL354979.1, ENSG00000289285, GOLGA1,
PPP6C, PBX3, RPL12, STXBP1, NAIF1, GOLGA2, SWI5, CERCAM, IER5L, ENSG00000179082, HMCN2, EXOSC2, RPL37P17, RN7SL328P, SETX, SURF6, FCN1, PPP1R26, CCDC183-AS1, ENSG00000148362, EHMT1, AKAP17A, ARSL, NLGN4X, ENSG00000288817,
TCEANC, OFD1, ENSG00000289237, AL928596.1, RN7SKP183, KLHL34, SAT1, LOC127933115, APOO, ENSG00000277876, ENSG00000289127, ENSG00000289122, ENSG00000228780, PORCN, PORCN-DT, RBM3, SUV39H1, HDAC6, GSPT2, MAGED1, ENSG00000232951, ENSG00000237528, TSR2, SPIN3, LAS1L,
AL157700.1, PJA1, IGBP1, DLG3-AS1, SLC7A3, IL2RG, ENSG00000285171, LOC100129291, HDAC8, ENSG00000285547, MAP2K4P1, DACH2, RN7SKP194, TSPAN6, ARMCX1, TCEAL9, ENSG00000189372, UBE2A, MIR766, RHOXF1-AS1, MEMO1P4, RPL7AP72, RPL32P35, LOC124900503, UTP14A,
ENOX2, ENSG00000276205, GPC4, ENSG00000235813, LINC02243, HTATSF1, Z96074.1, MTMR1, EMD, TOMM22P2, ENSG00000286009, ZNF839P1, EIF1AY, TTTY10, MTND2P28, MTND1P23, SAMD11, NOC2L, C1QTNF12, ACAP3, PUSL1, SSU72, SSU72-AS1, FAAP20, LOC124903824,
MORN1, RER1, PANK4, PRXL2B, ENSG00000289610, ENSG00000287828, MEGF6, GFOD3P, KCNAB2, NPHP4, VAMP3, AL034417.4, ENSG00000232912, LOC124900452, ENSG00000270282, ENO1, ENO1-AS1, ENSG00000232663, CA6, RNA5SP40, RPL21P21, ENSG00000264881, AL354956.1, UBIAD1, C1orf167,
CELA2A, UQCRHL, ENSG00000291077, NECAP2, NBPF1, SDHB, RCC2, ENSG00000290096, KLHDC7A, EMC1, ENSG00000158747, MICOS10, MICOS10-DT, TMCO4, PLA2G5, ALPL, ENSG00000289715, ENSG00000283234, ENSG00000271428, WNT4, ENSG00000285873, AL512444.1, E2F2, AL590609.3, CNR2,
ENSG00000232298, RCAN3, SRRM1, RNU6-1208P, AL445471.2, ENSG00000285823, RSRP1, AL031432.3, AL020996.3, PAFAH2, SH3BGRL3, CD52, CRYBG2, ENSG00000224129, ENSG00000172746, TRNP1, ENSG00000231207, SCARNA1, PTAFR, DNAJC8, ENSG00000232768, FABP3, ADGRB2, AL136115.2, PTP4A2,
LOC128031832, KHDRBS1, KPNA6, TXLNA, ENSG00000290045, HDAC1, RN7SL122P, NHSL3, ENSG00000278966, ENSG00000233246, HSPD1P14, CLSPN, AGO1, UBE2V2P4, OSCP1, GNL2, AL513220.1, MTF1, POU3F1, MIR3659HG, NDUFS5, RNA5SP44, PPIE, MYCL-AS1, MYCL,
PPT1, RNU6-1237P, KCNQ4, AC119677.1, ARTN, RNU6-369P, RPS15AP11, ZSWIM5, HPDL, GPBP1L1, MAST2, PIK3R3, LRRC41, UQCRH, CYP4X1, ENSG00000226133, ENSG00000291246, RPL21P25, ENSG00000237478, TTC39A, SLC25A6P3, GAPDHP51, AL050343.3, KTI12, AL445685.1,
ENSG00000285839, AL591167.1, ENSG00000233664, RNU6-969P, ENSG00000264834, ENSG00000227644, ENSG00000230138, ENSG00000288527, GLIS1, LOC124900439, ENSG00000225183, ENSG00000199831, ENSG00000223416, MYSM1, ENSG00000237352, AC099791.3, LINC01739, AL162400.3, FOXD3, FOXD3-AS1, RNU7-123P, MIR4794, ENSG00000234784, LINC01359, RNU6-387P,
RNU6-1031P, ENSG00000238139, ELOCP18, LINC02791, LRRC7-AS1, AC133865.1, SNORD45A, MSH4, ENSG00000287647, ZZZ3, RNA5SP21, GIPC2, AL353651.1, AC093154.1, LPAR3, SYDE2, ENSG00000223653, DDAH1, COL24A1, LOC105378831, ENSG00000267561, ENSG00000235308, GBP7, ENSG00000284637, AC099063.1,
AL391497.1, ZNF326, BARHL2, LINC02788, ENSG00000225446, LINC02609, ZNF644, RPAP2, GLMN, DR1, DNTTIP2, UBE2WP1, MIR137, MIR2682, SNX7, ENSG00000227034, HMGB3P10, LRRC39, ENSG00000224685, ENSG00000233047, VAV3, ENSG00000228665, ELAPOR1, CFAP276, CSF1,
CHI3L2, CHIA, C1orf162, ST7L, CAPZA1, AL390242.1, RPL26P10, ENSG00000225650, BCAS2, NGF, ATP1A1, AL390066.1, MIR320B1, PTGFRN, AL157904.1, AL358072.1, LOC105378933, AL139420.2, ADAM30, MTIF2P1, NBPF15, POLR3C, RNF115, TXNIP, ENSG00000287978,
RNVU1-8, FMO5, LOC128071544, RNVU1-7, RNVU1-22, LOC124904403, RNVU1-1, RNVU1-3, H2BC18, H2BC19P, ENSG00000285184, ENSG00000289041, FALEC, MCL1, LOC107985203, GOLPH3L, CTSK, GABPB2, RIIAD1, CELF3, C2CD4D, ENSG00000234614, ENSG00000233792, ENSG00000238279, S100A3,
S100A1, S100A13, NPR1, AL358472.4, SLC39A1, CREB3L4, AL358472.3, ENSG00000285779, DCST1-AS1, EFNA4, EFNA4-EFNA3, EFNA1, TRIM46, KRTCAP2, MUC1, GBA1LP, POU5F1P4, RIT1, RHBG, METTL25B, ISG20L2, HDGF, VDAC1P9, ENSG00000233473, IGSF8,
ENSG00000233691, F11R, PFDN2, NIT1, B4GALT3, ENSG00000259788, ENSG00000228289, ENSG00000238022, LMX1A, MIR3658, RPS17P6, CD247, AL359962.3, LINC01681, LINC01142, MYOCOS, LOC105371622, MRPS14, SCARNA3, ENSG00000236021, RASAL2-AS1, LOC124900432, LOC124900429, ABL2, TOR1AIP1,
AL353708.3, CEP350, AL353708.1, MR1, RGS8, AL354953.1, COLGALT2, C1orf21-DT, ENSG00000238061, ENSG00000279401, HMCN1, LOC124904471, PTGS2, ENSG00000273129, LINC01036, ENSG00000232212, AL391645.1, RGS2-AS1, RO60, AL353072.2, KCNT2, ENSG00000227747, ENSG00000213045, DDX59, DDX59-AS1,
AC096677.2, MIR5191, LINC01353, REN, CNTN2, RPL17P8, MIR135B, LEMD1-DT, ENSG00000236942, AC244034.2, RPS14P1, CD55, CR2, AL137789.2, PLXNA2, AC092810.3, ENSG00000231648, RCOR3, TRAF5, LINC00467, ENSG00000287033, NTRAS, MIR3122, PPP2R5A, NENF,
LOC105372906, NSL1, TATDN3, VASH2, RPS6KC1, AC011700.1, ENSG00000213036, USH2A-AS2, ENSG00000228247, AL355526.1, RRP15, BPNT1, IARS2, MTARC1, ENSG00000286231, LINC02817, FBXO28, ENSG00000221406, RNU6-1008P, LBR, AL591895.1, ACBD3, ENSG00000223282, ENSG00000228525, RHOU,
ENSG00000229840, NUP133, ENSG00000223635, ABCB10, PGBD5, AGT, CAPN9-AS1, ENSG00000223393, ENSG00000227934, ENSG00000287450, RNU4-77P, MIR4427, AL122008.1, RPL23AP23, LOC124904559, ENSG00000227236, LYST-AS1, ENSG00000237922, HEATR1, AL359259.1, GREM2, AKT3, BX323046.2, COX20, BX323046.1,
KIF26B-AS1, ENSG00000230184, ENSG00000230813, SCCPDH, NLRP3, ENSG00000239395, OR14A16, PGBD2, ZMYND11, GTPBP4, AL359878.1, PFKP, ENSG00000233117, AKR1C3, AL355303.1, LOC105376381, TASOR2, RBM17, SDCBPP1, SFMBT2, ITIH5, GATA3-AS1, AL390835.1, ENSG00000270111, ENSG00000289328,
UPF2, SEC61A2, PRPF18, AL139405.1, CDNF, HSPA14, MSANTD7, AL353576.1, HACD1, NSUN6, AC069549.2, RNU6-306P, RNU6-1141P, ENSG00000233318, ENSG00000279819, ARMC3, RNA5SP304, MSRB2, ENSG00000286924, OTUD1, AL512603.2, PRTFDC1, AL512598.1, GPR158, HIRAP1,
ABI1, YME1L1, RNU6-1067P, BAMBI, LINC00837, AL353796.1, AL590068.1, ENSG00000233825, ENSG00000233387, LINC00838, RPL37P18, RNU6-193P, AL355300.1, ZNF248, ENSG00000236514, ENSG00000290535, SEPTIN7P9, BMS1, LINC02633, ZNF22-AS1, ZNF22, OR13A1, ZNF488, AL138760.1, HMGB1P50,
DKK1, PRKG1-AS1, LOC105378311, MIR548F1, AC025038.1, AL592430.1, ZNF365, ENSG00000285837, LOC283045, EGR2, NRBF2, ENSG00000235489, CYP2C61P, RUFY2, TET1, CCAR1, ENSG00000229097, LRRC20, SLC29A3, RNU7-38P, ENSG00000289592, ASCC1, ANAPC16, AC091769.2, MIR4676,
ENSG00000279502, AL731563.2, ENSG00000288559, POFUT4, ENSG00000279689, KCNMA1-AS1, RPS24, WARS2P1, GHITM, RPL7AP8, AL138767.2, AL138767.1, PAPSS2, ENSG00000227905, IFIT2, LOC124902477, RPP30, HECTD2, AL358613.2, CEP55, FFAR4, PLCE1-AS1, CC2D2B, LOC112268065, FRAT1,
UBTD1, ENSG00000270623, ERLIN1, CHUK, ENSG00000227492, SCD, WNT8B, SEC31B, PAX2, LBX1, POLL, DPCD, GBF1, BORCS7, ENSG00000270316, AL358790.1, PCGF6, RN7SL524P, COL17A1, GSTO2, MIR4482, CFAP58, LINC01435, XIAPP1, AL360182.2,
PDCD4, ENSG00000203497, AL136119.1, GPAM, CASP7, ATRNL1, GFRA1, VAX1, EMX2, CACUL1, RPL17P36, ENSG00000271343, TIAL1, ENSG00000278484, AL160290.1, AL357127.1, ABRAXAS2, AL589787.2, EBF3, STK32C, ENSG00000226900, PSMD13, LOC124906938, PIDD1, POLR2L,
IFITM10, AC068580.5, CD81, CDKN1C, PHLDA2, ZNF195, XNDC1CP, ART5, RHOG, STIM1, STIM1-AS1, AC090587.2, MIR4687, OR52K1, MMP26, OR51L1, ENSG00000290651, TRIM5, OR56B3P, FHIP1B, CNGA4, ENSG00000270435, RRP8, ILK, AC091564.2,
ZNF215, AC087280.2, AC107884.2, LOC283299, RPL23AP65, IRAG1, LOC124902629, ENSG00000289919, LINC00958, BMAL1, ENSG00000290083, CALCP, INSC, C11orf58, SNORD14B, RPL29P21, NCR3LG1, AC124798.2, AC124798.1, SERGEF, TSG101, ENSG00000289499, MISFA, ENSG00000257043, MRGPRX2,
DBX1, NELL1-AS1, AC116534.1, GAS2, SVIP, AC006299.1, LUZP2, LOC107984367, AC110058.1, MPPED2, AL035078.3, ENSG00000277119, LOC124902803, KIAA1549L, AL049629.1, C11orf91, EHF, PAMR1, COMMD9, AC087277.2, AC021713.1, RNU6-99P, ENSG00000270588, LINC02741, API5,
ALX4, ENSG00000255267, AC018716.2, ENSG00000255007, AC021573.1, CSTPP1, ARFGAP2, NR1H3, PTPRJ, ENSG00000254879, OR4A44P, OR4C48P, ENSG00000290752, ENSG00000286704, SLC43A1, RN7SL605P, SMTNL1, LPXN, ZFP91, ENSG00000255073, FAM111A, OR5AN2P, MS4A3, MS4A8, SLC15A3,
PGA3, DDB1, ENSG00000255947, DAGLA, AP003306.1, AP003064.2, AP001458.1, GANAB, AP001160.4, ENSG00000285388, RCOR2, AP006333.1, AP001453.2, ESRRA, AP003774.1, ENSG00000289058, ZNHIT2, AP003068.3, ENSG00000278952, SLC22A20P, DPF2, AP000944.1, ENSG00000275948, ENSG00000289883, ENSG00000279243,
AP000769.6, MAP3K11, SIPA1, EFEMP2, CCDC85B, KLC2, LOC124902694, ENSG00000289560, CCS, CCDC87, C11orf86, RN7SKP239, CLCF1, ENSG00000256514, AP003419.3, TMEM134, NDUFA3P2, CPT1A, IGHMBP2, MRPL21, AP000879.2, CTTN, ENSG00000246889, FOLR1-AS1, ARAP1,
STARD10, ENSG00000255786, FAM168A, SPCS2, XRRA1, MIR326, GDPD5, AP001922.2, ENSG00000255280, MAP6, WNT11, ENSG00000254755, LINC02757, AP003086.1, GAB2, ENSG00000288393, NARS2-AS1, ENSG00000227097, FAM181B, ANKRD42, ANKRD42-DT, ENSG00000250257, ME3, RAB38, MIR3166,
GRM5, H3P34, UBTFL2, AP003122.2, NAALAD2, AP003171.1, ENSG00000255445, ENSG00000250519, MRE11, FUT4, ENSG00000288789, AP003066.1, ENSG00000255039, TRPC6, KIAA1191P2, CFAP300, RNU6-952P, MMP7, GRIA4, AASDHPPT, GUCY1A2, ALKBH8, ENSG00000254702, AP003123.1, AP003049.2,
RDX, CFAP68, FDXACB1, ENSG00000258529, LINC02762, RPS29P19, USP28, NNMT, REXO2, AP000465.1, ENSG00000256717, ENSG00000246100, ENSG00000278945, APOA1, PAFAH1B2, ENSG00000254678, TAGLN, AP000757.2, JAML, DDX6, AP004609.3, SLC37A4, HYOU1, DRC12, ENSG00000289553,
ENSG00000288047, LINC02744, TLCD5, RNU6-592P, JHY, AP000926.2, ENSG00000254467, ENSG00000226461, ENSG00000186268, ENSG00000229254, OR8X1P, ENSG00000255315, ENSG00000254941, SLC37A2, ENSG00000260209, DCPS, RN7SL778P, RN7SL167P, AP002856.2, ENSG00000279711, ENSG00000279189, AP000911.1, AP001999.1, NINJ2-AS1, ERC1,
FBXL14, ENSG00000271500, CACNA1C-AS4, AC005293.1, ENSG00000288984, FOXM1, RHNO1, AC005912.2, PRMT8, THCAT155, ENSG00000289105, KCNA6, LINC02443, ENSG00000255973, TNFRSF1A, ENSG00000276718, ENSG00000255966, PIANP, PTMS, CLSTN3, ACSM4, LOC100419928, GDF3, SLC2A14, ENSG00000290484,
ENSG00000176654, FOXJ2, C3AR1, AICDA, TMEM52B, GABARAPL1, ETV6, RN7SKP134, AC087318.1, C2CD5, ENSG00000250166, AC092794.1, AC087239.1, ENSG00000289928, ENSG00000255725, ENSG00000255968, ENSG00000257037, ENSG00000256056, ENSG00000256377, CCDC91, AC022364.1, TMTC1, IPO8, AC012673.1, CAPRIN2,
ENSG00000270926, RPL13AP22, DENND5B, DENND5B-AS1, AC048344.4, PKP2, ENSG00000257237, RPL7AP74, LINC02400, ZCRB1, SNORA74, AC025031.3, AC025031.4, MARK3P1, AMIGO2, AC008083.3, HDAC7, ENSG00000257763, RPS10P20, CACNB3, PRKAG1, TROAP, DIP2B, CSRNP2, TFCP2,
SLC4A8, SLC4A8-AS1, AC068987.2, FIGNL2-DT, NR4A1, ENSG00000257649, KRT7, ENSG00000241146, EIF4B, IGFBP6, ENSG00000257808, CSAD, ZNF740, ENSG00000273658, PCBP2-OT1, HOXC10, ENSG00000251151, ENSG00000273049, HOXC5, MIR3198-2, AC079310.1, MUCL1, RPL41, AC073896.4, COXFA4L2,
LOC124902947, DTX3, LOC101060021, LOC100506869, RNU6-279P, SLC16A7, PGBD3P1, MIRLET7I, LINC01465, AC048341.2, ENSG00000258117, LOC124902953, MSRB3, IFNG-AS1, NUP107, LOC100507250, AC025423.1, ENSG00000256664, ENSG00000257818, FRS2, MYRFL, TSPAN8, AC011601.1, KCNC2, GLIPR1,
PHLDA1, OSBPL8, E2F7, AC079030.1, NAV3, AC130415.1, ENSG00000257956, AC089998.4, RASSF9, ENSG00000257648, ENSG00000258128, ENSG00000257912, ENSG00000258179, GALNT4, ENSG00000270344, AC009522.1, CCER1, ENSG00000258148, ENSG00000205056, CRADD, LNCHR1, LOC100287148, RNU6-808P, SNRPF, SNRPF-DT,
AC008149.1, ENSG00000257169, TMPO-AS1, SLC25A3, LOC101928937, AC063948.1, ENSG00000258230, ENSG00000283052, HSP90B1, TTC41P, MIR3652, TXNRD1-AS1, EID3, CASC18, AC007695.1, TMEM263, MTERF2, MIR4496, PHETA1, LINC02356, SH2B3, NAA25, AC004217.1, RASAL1, LOC105369998,
AC078880.4, MED13L, SPRING1, TESC, ENSG00000258285, PEBP1, PLA2G1B, ENSG00000289401, POP5, C12orf43, P2RX4, ORAI1, RHOF, B3GNT4, MPHOSPH9, AC068768.1, SBNO1, MIR8072, RILPL1, AC068790.7, ENSG00000279071, ENSG00000279462, LINC02826, LINC02372, LOC105370061,
AC079949.3, ENSG00000277217, TMEM132D, FZD10, FZD10-AS1, RIMBP2, STX2, ULK1, EP400P1, ENSG00000256943, ENSG00000279700, ENSG00000260131, EEF1AKMT1, SKA3, MRPL57, ZDHHC20, LOC105370109, ENSG00000230535, LOC124903134, MTCO3P2, AL391560.2, ENSG00000291041, RBBP8P2, ENSG00000275294, ENSG00000229609,
GTF3A, FLT1, ENSG00000279393, RNU6-53P, TEX26, TEX26-AS1, FRY, ATP8A2P2, KL, AL161716.1, TRPC4, ENSG00000287477, RNU6-56P, COG6, RNY4P14, MORF4L1P4, ENSG00000283554, ENSG00000229928, ENOX1, AL162713.1, AL162713.2, ENSG00000235285, ENSG00000139656, LOC105370185, RN7SKP4,
ENSG00000277358, AL138963.4, LINC01198, LRCH1, AL161421.1, PHF11, RPL18P10, ENSG00000186047, RNASEH2B, RNA5SP29, FAM124A, ENSG00000231856, MRPS31P5, ENSG00000250299, ENSG00000273784, MIR759, AL356295.1, PCDH17, LINC00434, ENSG00000277549, ENSG00000279657, ENSG00000206854, AL158038.1, MIR548X2, LINC00364,
RN7SL761P, LINC00348, RIOK3P1, ENSG00000223880, COMMD6, NDFIP2, NDFIP2-AS1, LINC00382, ENSG00000229246, AL590807.1, ENSG00000237099, SLITRK1, AL360267.1, BRK1P2, MIR92A1, MIR20A, MIR19B1, MIR17HG, ENSG00000292285, ENSG00000232849, LINC00391, SOX21-AS1, RNU6-62P, CLDN10, DNAJC3,
DNAJC3-DT, RN7SL164P, RN7SKP7, ENSG00000233549, DOCK9, RNU6-83P, ENSG00000203441, AL137139.2, RNY1P2, TPP2, TEX30, AL137246.2, ENSG00000289454, AL138701.2, ENSG00000227248, ENSG00000279237, NAXD-AS1, PCID2, ENSG00000260910, UPF3A, ENSG00000229723, RNASE9, RNASE12, RNASE4, ENSG00000259171,
ENSG00000258810, ENSG00000259130, SLC39A2, ARHGEF40, AL161668.1, OR5AU1, HNRNPC, TRAV8-1, TRAV18, TRAJ56, TRAJ22, TRAJ21, ENSG00000259003, ENSG00000259054, OXA1L, OXA1L-DT, SLC7A7, RBM23, ENSG00000237054, ENSG00000270433, ENSG00000290642, AL135999.3, CPNE6, AL136295.2, REC8,
ENSG00000259522, CHMP4A, ENSG00000254692, NYNRIN, STXBP6, ENSG00000257179, ENSG00000258282, AL135878.1, G2E3-AS1, RPL27P1, AL121852.1, ENSG00000239323, AL136298.1, SPTSSA, RNU6-1261P, ENSG00000151327, PSMA6, AL162311.3, AL121790.2, AL392023.1, AL392023.2, LOC112268136, PNN, MIA2-AS1, LRFN5,
ENSG00000258746, LINC00871, RNU6ATAC30P, KLHDC1, ARF6, SOS2, LINC00640, FRMD6, PTGER2, ENSG00000289424, TXNDC16, GPR137C, STYX, SAMD4A, ATG14, NAA30, PSMA3-AS1, ENSG00000258896, AL049874.3, TRMT5, LINC03033, LINC01303, ENSG00000186369, AL390816.2, MTHFD1,
ZBTB1, FUT8, MIR5694, TMEM229B, ENSG00000258626, VTI1B, ZFYVE26, ENSG00000258477, ZFP36L1, DCAF5, GALNT16, AL359317.1, TTC9, TTC9-DT, ENSG00000259115, AC004817.2, MIR7843, AC004828.1, ZFYVE1, LOC100422493, AC005280.2, ENSG00000285006, ACOT6, DNAL1, AC006146.1,
BBOF1, LOC100419503, EIF2B2, ACYP1, FLVCR2-AS1, GPATCH2L, AC016526.4, CIPC, AC007375.3, TMEM63C, GSTZ1, SPTLC2, ALKBH1, SLIRP, DIO2, DIO2-AS1, AL359238.1, ENSG00000258549, GALC, RNU4-92P, TTC8, TDP1, LINC00642, ENSG00000287663, DGLUCY,
GPR68, CCDC88C, PPP4R3A, GOLGA5, LINC02287, AL122023.1, MIR4506, ASB2, IFI27L2, ENSG00000240914, MIR3173, LOC124903372, ENSG00000259084, ENSG00000275033, BDKRB1, ENSG00000259059, RN7SL714P, CYP46A1, MIR370, LOC124903387, ENSG00000259013, ENSG00000258959, AL132801.1, RNU6-1316P, TNFAIP2,
ENSG00000259717, KIF26A, LINC02280, CEP170B, RPS8P1, SNRPN, ATP10A, AC021979.2, ENSG00000271616, LCIIAR, ENSG00000285035, FAN1, LINC03034, LOC400347, OTUD7A, ARHGAP11A-SCG5, SCG5, AC123768.5, GREM1, LOC105370759, KATNBL1, ENSG00000279364, ZNF770, ENSG00000259280, ENSG00000259380,
AC113146.1, FSIP1, LOC105370941, EIF2AK4, ENSG00000137843, CCDC9B, KNSTRN, BAHD1, DLL4, ENSG00000259521, RTF1, PLA2G4B, ENSG00000260571, RNU6-188P, AC090510.3, UBR1, MAPDA, LCMT2, MAP1A, PDIA3, CATSPER2P1, SLC28A2-AS1, AC051619.11, ENSG00000259342, LOC124900354,
DUT, SHC4, EID1, ENSG00000243027, AC073964.1, GLDN, ENSG00000259556, MAPK6-DT, ARPP19, ENSG00000287500, MNS1, AC025271.3, AC090651.1, AC084781.1, ENSG00000259750, AC092079.2, AC012404.2, ENSG00000259675, TLN2, AC103740.2, APH1B, AC100830.2, ENSG00000259635, AC103691.1, CILP,
IGDCC3, HACD3, SNORD18C, SNORD18A, ENSG00000260109, KIF23, U3, NR2E3, HEXA, HEXA-AS1, ENSG00000260729, AC103874.1, AC068397.1, LOXL1, PML, AC023300.1, AC012435.3, SIN3A, SNX33, CIMAP1C, FBXO22, ENSG00000259652, TSPAN3, PSMA4, CHRNB4,
RASGRF1-AS1, AC015871.4, ST20-MTHFS, ENSG00000288604, ENSG00000258010, ENSG00000270919, AC023034.1, AP3B2, ENSG00000252690, TM6SF1, AC024270.5, AC103876.1, AC027807.2, ALPK3, ENSG00000259608, ISG20, FANCI, POLGARF, ENSG00000279708, AP3S2, ZNF710, MIR3174, BLM, CRTC3-AS1, UNC45A,
HDDC3, AC106028.2, AC106028.4, ENSG00000258476, ENSG00000287328, ENSG00000289464, AC087633.1, LETR1, ENSG00000285700, RNU2-3P, ARRDC4, FAM169BP, PGPEP1L, AC015660.2, ENSG00000289271, LOC124903567, ENSG00000259646, NME4, PIGQ, AC009041.4, ENSG00000259910, UQCC4, MAPK8IP3, SNORA10, SNORA64,
ENSG00000255513, TRAF7, SNORD60, SNHG19, ENSG00000281010, AMDHD2, CEMP1, MIR3178, ENSG00000215154, LOC652276, PRSS41, LOC101929566, ENSG00000289222, AC004233.1, AC004233.2, ZSCAN10, ENSG00000279031, AC025283.2, ENSG00000262471, GLIS2, GLIS2-AS1, AC012676.3, ENSG00000275515, CDIP1, MGRN1,
DNAAF8, ANKS3, RNU7-63P, USP7-AS1, RPL21P119, AC027277.2, DEXI, AC007220.2, LITAF, SNX29, NPIPB2, ENSG00000260488, CPPED1, AC003009.1, MRTFB, ENSG00000262470, AC130650.1, BFAR, NTAN1, ENSG00000280429, CEP20, ABCC1, AC009152.6, AC009152.1, XYLT1,
RPL7P47, RPS15A, TMC5, AC130456.4, TMC5-AS1, AC130456.5, CRYM, RRN3P1, VWA3A, LOC105371129, LOC107984851, SCNN1G, ENSG00000279202, CACNG3, LOC124900377, LOC105371143, AC008731.1, SLC5A11, ENSG00000260714, ENSG00000261045, AC002551.1, LOC124903670, CLN3, ENSG00000261832, NUPR1,
AC145285.6, ENSG00000284685, LOC101928188, ENSG00000290680, ENSG00000289181, SMG1P5, ENSG00000273724, ZNF768, ENSG00000278922, CTF1, AC009088.2, VN1R68P, VPS35, ORC6, HDIP1, NETO2, LONP2, SYNAGE, ENSG00000280189, CNEP1R1, HEATR3, ENSG00000259843, TENT4B, LOC124900375, ENSG00000260031,
RNA5SP426, ENSG00000279427, RBL2, LINC02140, LOC105371272, ENSG00000279523, ENSG00000261439, AC092140.1, OGFOD1, NUDT21, ENSG00000205361, ENSG00000291095, CPNE2, ENSG00000260148, RSPRY1, PSME3IP1, PLLP, CIAPIN1, DOK4, AC018552.3, KATNB1, MMP15, CSNK2A2, AC009107.1, CFAP263,
RN7SL143P, AC040174.1, CES4A, FBXL9P, TMEM208, KCTD19, TPPP3, ACD, PARD6A, AC126773.3, AC126773.6, CDH3-AS1, UTP4, VPS4A, PDF, ENSG00000260371, CLEC18A, VAC14, ZNF19, LOC105371335, PMFBP1, ZFHX3-AS1, CLEC18B, LOC107984827, WDR59,
ZNRF1, AC009163.4, ENSG00000261776, ENSG00000260213, PKD1L2, CMIP, ENSG00000260410, ATP2C2, GINS2, FOXF1, FENDRR, C16orf95, C16orf95-DT, BANP, ZC3H18, MVD, SNAI3-AS1, CDT1, CDH15, ANKRD11-AS2, LOC128462377, ENSG00000197912, ENSG00000200084, CPNE7, DPEP1,
SPATA2L, VPS9D1, ZNF276, LIAT1, GEMIN4, DBIL5P, GLOD4, MRM3, ENSG00000280408, MIR132, ENSG00000279340, AC090617.2, AC090617.1, SMG6, PAFAH1B1, TRPV3, AC027796.1, MYBBP1A, ENSG00000261863, MED11, ENO3, ZFP3, ZFP3-DT, ZNF232, USP6,
ZNF594, ZNF594-DT, RABEP1, NUP88, RPAIN, AIPL1, SLC13A5, TEKT1, ENSG00000279812, ENSG00000262302, GPS2, TNK1, SNORA48, ENSG00000275011, LOC124900396, PIK3R5, AC015908.3, AC005703.2, TTC19, ZSWIM7, AC127540.1, NEK4P2, COPS3, PEMT, AC020558.1,
SMCR2, SREBF1, ENSG00000154874, ENSG00000291090, TVP23B, AC115989.1, ULK2, AC015726.2, RNU6-258P, ENSG00000187870, SPECC1P2, CPDP1, ENSG00000266527, LOC112267992, SEBOX, H3P41, BLTP2, SUPT6H, RPL31P58, AC024267.5, CRYBA1, TAOK1, AC068025.1, MIR4523, RNU6-711P,
RNU6-1034P, TP53I13, ENSG00000290082, SNORD63, ENSG00000264538, ATAD5, RPS17P3, ENSG00000264148, ENSG00000266865, LOC107984974, UTP6, ENSG00000266379, ENSG00000290974, ENSG00000280020, PSMD11, AC005899.8, ENSG00000264458, MYO1D, MYO1D-DT, ENSG00000265125, ASIC2, ENSG00000265356, CCL2, AC004223.4, RAD51D,
ENSG00000289211, AC022706.1, TOMM20P2, ENSG00000267321, LYZL6, MRM1, ENSG00000275839, AC243571.2, DDX52, LOC101929494, PSMB3, PPP1R1B, GRB7, RAPGEFL1, CDC6, LOC105371773, CCR7, KRT10-AS1, KRTAP2-5P, AC019349.1, P3H4, FKBP10, NT5C3B, DNAJC7, ZNF385C,
KCNH4, AC099811.1, STAT3, CAVIN1, RNU7-97P, TUBG1, RETREG3, PLEKHH3, CNTNAP1, RND2, MIR2117HG, MIR2117, WHSC1L2P, DUSP3, TMUB2, SLC25A39, MEIOC, AC091152.2, ADAM11, EFTUD2, DNAAF19, KIF18B, HEXIM2-AS2, ENSG00000267278, ENSG00000261575,
ENSG00000291018, KPNB1-DT, AC015674.1, TBX21, HOXB-AS3, RN7SL125P, UBE2Z, LOC124904116, ENSG00000251461, RNU6-826P, ENSG00000229944, AC006487.2, PICART1, H1-9P, TMEM92, MRPL27, CACNA1G-AS1, AC021491.3, ANKRD40, ENSG00000279089, CA10, ENSG00000263252, ENSG00000263125, RN7SKP14, AC007485.1
